# dystrophy

Organism: Homo sapiens
Source: Harmonizome dataset GeneRIF Biological Term Annotations
Set type: biological term
Association: gene-biological term associations from literature-supported statements describing functions of genes
Measurement: association by literature curation

Genes (262):
PITX2, CFLAR, MTMR1, IFT140, HNRNPA1, CAPN1, FKRP, MFRP, MSTN, TACSTD2, MEF2C, CMD1B, HSPG2, NFKB1, NMNAT1, NEDD4, SSPN, BIN1, SCN5A, MIR206, CRX, FSHMD1A, ACTA1, DMD, NOTCH1,
MMP2, SPP1, HLA-B, PSAP, CRB1, CLCN1, DYNC2I2, MAPT, TCAP, CACNA1S, DUX4, COL6A3, ITPR1, OPN1MW, STS, ATP2A1, MBNL1, MBNL2, EPYC, GSK3B, TTN, IMPG2, DUX4L1, BIRC5, ROM1,
CAPN3, MYH14, TCF4, DAG1, KRT12, COL6A2, OBSL1, CAV3, HNRNPA2B1, POMT1, TGFB1, MYF5, PDLIM3, TIMP2, BEST1, RAB28, MIR1-2, TNF, CCND3, SGCD, LTBP4, ABCA4, BCLAF1, IMPG1, TIMP1,
TF, MT-TL1, PABPC1P2, FN1, DCN, ELOVL4, FRG1, PLA2G6, VWF, LEP, TP63, VSX1, DTNA, MCDR3, CRYM, PRPH2, ADIPOQ, EGFLAM, CAPN2, TPM3, SGCG, CYP4F22, AKT1, PDE6H, FLNA,
CA4, TNNT1, MT-ND3, CDKN2A, SYNM, GUCA1B, MTOR, RDH12, SMCHD1, SMN1, KERA, EDN3, DNAJB6, KCNV2, USH2A, HMX1, TIMP3, UTRN, VEGFA, AHI1, PCYT1A, COL6A1, SYTL2, HSP90AA1, SLC25A4,
PITPNM3, ORAI1, RYR1, FHL1, HNRNPDL, GPC1, LRAT, PARP1, TERF1, ANO5, EFEMP1, POMK, PABPN1, EYS, COL8A1, SGCB, STIM1, DYNC2H1, CNBP, RD3, SPATA7, TRIM32, SDC3, BCL2, SMG8,
RAB27A, IL7, KRT3, RPGR, B4GALNT2, YTHDC1, CDC42BPB, MIR1-1, PRPF31, CHKB, CNGB3, TXN, SYNE1, PIKFYVE, NFE2L2, PLEC, DTNBP1, LDB3, CYP4V2, TRAPPC11, SLC4A11, GUCY2D, CELF2, FST, TRPV2,
MFSD8, CHST6, VSX2, PAMR1, UBIAD1, HTRA1, MERTK, AIRE, DYSF, GSS, HLA-A, LUM, TNNT3, SGCA, CNNM4, TMEM107, SYNC, FRG2, CACNA1F, DOK7, INSR, TTLL5, CFAP418, CHM, PLCB1,
IFT80, IFT172, RPE65, IL17A, TP53, PRPH, ITIH4, POMGNT1, DMPK, ZEB1, ADAM9, OPN1LW, MATR3, TGFBI, TGM2, SYNE2, CDH3, FXR1, GUCA1A, VPS13B, RDH5, POMT2, SPATA18, FKTN, ZNF674,
EMD, PROM1, MUC1, RP1L1, LMNA, SELENON, RAD51, LAMA2, COL8A2, VCP, SNTA1, CCN2, FBLN1, B3GALNT2, NEWENTRY, PARK7, GGT1, RP1, COL17A1, CAVIN1, TGFBR2, POC1B, TNPO3, NR3C1, MYOT,
CDHR1, CLU, FAT1, CRPPA, OVOL2, CTCF, CELF1, CAT, BAG3, CDC42BPA, RLBP1, DNAJA1
